# signaling receptor complex adaptor activity

Organism: Macaca mulatta
Source: Gene Ontology annotations
Aspect: molecular function
Evidence codes: IBA biological aspect of ancestor; IEA electronic annotation; ISS sequence or structural similarity

The binding activity of a molecule that provides a physical support for the assembly of a multiprotein receptor signaling complex.

Genes annotated directly (4):
- GRB10 (growth factor receptor bound protein 10): enables, IBA; IEA
- MAGI2 (membrane associated guanylate kinase, WW and PDZ domain containing 2): enables, IBA; IEA; ISS
- SORBS1 (sorbin and SH3 domain containing 1): enables, IBA; IEA
- SPATA2 (spermatogenesis associated 2): enables, IBA; IEA

Genes annotated directly: enables, IBA (9):
- CD19 (CD19 molecule)
- GNB1 (G protein subunit beta 1)
- GNB2 (G protein subunit beta 2)
- GNB3 (G protein subunit beta 3)
- GNB4 (G protein subunit beta 4)
- GNB5 (G protein subunit beta 5)
- LAT (linker for activation of T cells)
- MAPK8IP3 (mitogen-activated protein kinase 8 interacting protein 3)
- SPAG9 (sperm associated antigen 9)

Genes annotated directly: enables, IEA (10):
CDH5, CRK, GNGT1, IRS1, LDLRAP1, LRRK2, NUP62, PTPN11, SH2B3, SHB

Further genes annotated to more specific terms (16):
IRS2, GRB2, HOMER2, IRS4, FRS3, TRADD, SH2B2, DOK2, GAB2, FRS2, SHANK2, SHANK3, GAB4, SHANK1, SHC1, STAP1

Identifier: GO:0030159
Synonyms: receptor signaling complex adaptor activity; receptor signaling complex scaffold activity; receptor signaling complex scaffold protein activity; receptor signalling complex adaptor activity; receptor signalling complex scaffold activity
Parent terms: is a signaling adaptor activity
Child terms with annotated genes: transmembrane receptor protein tyrosine kinase adaptor activity (14); synaptic receptor adaptor activity (4)
